# Nup98-96 (Nucleoporin 98-96kD)

Organism: Drosophila melanogaster
Source: TFLink, small- and large-scale evidence

Targets (3462):
mfrn Hsp83 ScsbetaA wun2 RagC-D pim CG40045 eIF3g1 CG12848 Dronc CG45087 Tmep kkv-RC ari-2 kis-RA for CG1628 nwk Rab23 AnxB11 CG11779-RA CG5823 spn-B Ssrp Nedd4
Dtwd2 Rtnl1 Dap160 COX6B lgs kek1 dre4 Spf30 CG16863 Fer3 CG43367 shn-RC CG5112 CG34001 CG9988 RpLP1 Lk6 mdu Past1-RB CG4174 mRpS30 jar mRpS16 dmpd mRpL40
CheB42c Nelf-A Syb SCaMC AMPKalpha CG12698 Reg-2 CG31751 CG1492 Pkn D12 kune CG32267 CG3803 CG12236 vap DCP2 Lsd-2 msi-RB tok CG12075 SmD3 CG15404-RA CG42819-RA ASPP
Cka RfC4 Orai CG12170 P58IPK CG13928 Vav Fib Zmynd8 sick CG42788 Pcf11 CG1738 CG14995-RC Raf PNUTS Prosbeta3 Nup214 CG4199 Rtnl1-RD SAK Egm CG31998 Oga Ask1
Treh Amph CG3436 Psc CG17883 CG14229 BcDNA.LD34475 Gprk1 ro CG42360 Sply ec Leash Eip78C spen CG30423-RB Cyp6a22 Pms2 Ccdc114 RpL11 fz2 Papss Fnta Pc koko
CaMKI Idi Mnr jb Atpalpha Alh CG9986 CG12576 RpL36A Paip2 form3-RA Hsf SPoCk Sqor cup skpB-RA vig ZnT77C CG1764 kdn comm2 Pdp1 mRpS17 CG13893 L
Aduk Gmap CG42680 CG13955 CG17734-RB Syn2 wts lace bru2 CG14324-RA UGP pigs TP53INP CG33958 Sce MFS14 ana3 Dph4 Act5C Tim17b CG33177 Pax-RF Chrac-14 Mlf PpV
mRpL34 fru SelG Klp64D spel1 CG18135 Vti1b dm1 CG8089 PlexB Prx6a Psa CG5292 Usp20-33 Eip75B Or71a CG4511 CG2217 CG10509 Spc105R-RA Chd64 Eglp4 DCTN4-p62 cbt Actn
CG10333 CG2004 CG42526 GlcAT-S PEK RpLP0 Yeti fs(1)K10 MFS17 CG13949 Vsp37A mnd-RE anne frtz Fuca CG10265-RB mRpL3 RpS14a CG5445 cnc rho Ubc6 stl AGO1 galectin-RA
Inos CG14990-RA CG12054 CG10444 Alas blot-RC ATPCL CG3808 Mcm5 NSD Rab1 Wdfy2 RpS21 CG12863 Sirup CG11168 CG15922 DCTN2-p50 CG4707 CG2260 Task6 CG6470 l(2)k09848 Fdh CG32428
CG31111 ash2 Top3beta CG33017 unc-5 agt wap DUBAI NFAT Adgf-A Marf apt-RB CG31688 Cyt-b5 Mgstl Pus10 Elp6 pes CG9626 Tep2 spg Atac2 KrT95D CG33786-RA Vrp1-RE
Su(z)12 en sog isoQC Hr39 CG6984 CG11686 CG34033-RA CG3085 CycG snf Dhdds Ptp4E SPoCk-RC Tpr2 CG44325 Edem2 SRPK-RA nwk-RA CG3909 CG4880 CG16787 atms Oatp74D Vha55
CG15211 Ten-m UbcE2H CG33047 CG3566 CCT2 Sap47 mtTFB1 Ntan1 lbk-RA Arp10 RIOK1 bbc-RB Akr1B rad201 Agpat3 Rcc1 alpha-Est9 Mob4 CG32705 ref(2)P cnn sra mRpL33 pelo
Hs6st CG9641 Rrp5 Wdr92 Snx1 Gnf1 CG4230 CG15404 CG12129 RecQ4-RA CG30122-RB RhoGAP93B Cftr CLS CG34007 sei CG9114 CG16804 krz Tango1 Pgam5 MsrA CG42354 CG31064 shi
Sec61gamma Myc CG11362 Mcm10 Vha14-1 CG14629 CG43229 shot spdi wg CG30091-RA CG34355 Ssl1 CG12541 Fis1 FASN1 Noa36 CG11248 RpS15Aa Pgant6 LanB2 PIG-H CG7322 PAN2 NTPase
Vps60 Wdr37 Smyd4-4 Fim-RD bab2 CG6674 CG16971 Polr2F Sec3 Cdc27 unc unc-4 muc Syn2-RE CG33170-RA CG34376 Lmpt ckn Usf 14-3-3epsilon CG7737 Pli shg dgrn polo
Pde11 CG32982 CG42307 Glut4EF CG5805 CG5674 CG3698 AP-2mu CG2972 Claspin RpL40 osy CG1812 CG17110 Imp Irbp18 toc-RF CrebB nrm Cortactin Ras85D koko-RF Rad51D EndoA Drep-2-RC
Bro elm tna-RB CG9547 ATP8A Best1 Sulf1 pasi1 Pfrx Tmem214 GPHR Clamp gce Hr3 l(3)80Fg CG10527 Pgant9 CG43736 Uba5 Sema5c SREBP CG4025 Vps35 Galphao Prosap
SkpA eIF4G2 Dpm3 chrb SerT mRpS6 Sucb-RA CG16896 Mst85C lolal CG10916 primo-1 CG32249 CG17681 Efa6 CG13912 lark mTTF pyr cu RhoGAP19D APP-BP1 kmr CG31715 Sgt1
Elp2 Septin1 CG12010-RB Esyt2 DENR Diedel CG10747 armi yip2 Dhx15 CG10332 Glo1 Rich Rift CG9030 CG32428-RA santa-maria CG43796 Tpi CG11123 CG31075 CG14641 Mbs Rtc1 Sin3A
CG8185 Ald1 CG16936-RA regucalcin CG2852 Polr1H CG32685-RC Ythdc1 Pfk PolI CG42361 PhKgamma-RA CG7656 Argp apt anox CG10931 CG8003 RpS3A DnaJ-H glec puc Myd88 pyd-RJ ush
FBXO11 CG31287 CG10405 Hcf smg SH3PX1 Indy Kdm5 ssp2 CG14762-RA TER94 CG14408-RC CG9577 CG17754 Scamp prd1 px Art1 Rchy1 Meltrin CG4942 myo retm out IP3K2
AstA-R1 eco solo CG32409 Mob2 TSG101 cora Xpd-RA CG6685 mRpL32 CG6276 Nhe3 CG4239 rogdi CG15536 CG15083 MED22 fipi CG3777 Diap1 mgl Ccdc56 Got1 rgr mub
CG7791 CG13970 CG42495 CG32264 CG32133-RA Hmbs RASSF8 pav Pomp Mmp1 CG45088 nclb Polr1C bel msps TrpRS Ulp1 Pisd GstD4 CG8441 bru-2-RE Eglp1 Ost48 CG14990 Las
ph-p CG3045 Bin1 TyrRS-m Tbca Herp Arpc1 CG1809 Rcd-1 ast CG14414 CG42306 NUCB1 Rab8-RA syd mfas-RG CG9902 Iml1 trc stx CG32547 Invadolysin Taf4 Hrb27C Ace
CG8249 Afg3l2 RpL37-1 RpL17 CG18262 CheB93b-RA Use1 Bx Daao1 GLaz-RA Trf CG8326 CG10584 CG2310 CG15375 Aldh7A1 CG15025 CG12343 Src64B CG46385 del CG9775 MED11 CG13667-RB RpL21
CG5877 Arc1 CG12567-RC Moe CG3788 CG12159-RA gkt ND-B16.6 Rab26 raskol CG6154 fwd CG40045-RA stai-RB Pitslre Vml mei-S332 La Nufip-RA RpL24-like CG6106 Slmap MESR3 DPCoAC sqd
S6KL NdufA3 Shmt Mgat3 CG10011 Socs36E ICA69 Orp8 ND-AGGG Pmi Appl CG6788 l(2)05287 CG10669 ppan CG5191 UBL3 CG34352-RA CG10979 ens bs CG11638-RA CG32473-RC CanB2 bin3
ken hth Rbp2-RB CG5104 CG14710 TfIIEalpha Dbp80 CG42361-RA CG34001-RA Nagk fzy nub CG15097 Mtr3 P5cr 4E-T Sec31 CG8810 rnh1 CG8204 nej Sh3beta Tsp42Ed CG7130 PLCXD
MRP HP5-RB Hmgs Coq9 drl ftz-f1 Tapdelta Lrp4 CG33770 CG11986 CSN6 Lnpk CG15528 RpL15 CG31038 Pde8 Naa35 Ogdh egl Membrin CG4390 Sec61alpha CG16974 CG6236 Vha100-2
CG5973 CG31041 xmas rdx CG30289 CG7156 Cdk7 CG8500 CG15213 CG10098 CG42535-RA Snx27 CG33714-RA Doa Prosbeta1 Miga eIF4H1 Sdc Dyb Sar1 Acyp2 Eb1-RA Fmo-2 ctp Myo31DF
ND-49 sgl Argk2 Ufd1 Rpn10 lmgB CG11964 CG33514 fzr kkv CG12849 18w-RA CG11935 Pgd hang CG40451-RA Ptip fl(2)d CG42313-RA Ipk1 CG14481 aqz wit Eo CG3704
Taf1 cdi RecQ5-RB CG1622 GATAd CG9332 mRpS21 Tim22 BcDNA.GH08789 Zdhhc8 Alg13 CG17454-RA Hem CG31126-RA CG32196 CG13776 Cct5-RB CG14353-RA Caf1-55 Mettl3 CG15460-RB CG4294 Ptp4E-RC CG18259 His3
sba CG17002 RpS19a Sfxn2 BORCS6 PolA2 brk Nedd8 CG14982 sl pcs DIP1 Tango9 AGBE-RA Patj mRpL47 slpr cta Gint3 CG1910 Hex-A CG7239 MED25 CT19744 MED27
Scgalpha CG42445 Fur1 RasGAP1 spir CG4036 CG11523 NP15.6 gce-RA UGP-RE CG43102 grk kay Tim17b1 CG42388-RF rho-7 Tl Lim1 RhoGAP100F foxo kuz Acsl CG13001 CheB42c-RA mRpS23
HDAC1 kek5 Kdm2 CG10512 Tctp Rtnl2 Eip63E CG10731 Ppa CG15535 SkpB CG6583 CG12395 Ho sofe AttD EMRE qless CG34144-RA mRpL48 eEF2 piwi Wdr81 CG30120 CG30380
CG2225 kis-RC HPS4 ppk29 Nap1 Sgs3 mus201 Atg18b CG2608 HDAC6-RB sip2 PRL-1 Septin4 CG34203 Mnn1 mei-P22 CG2246 CG7492 H sn BTBD9 pll Pgi crok CG16700
CG12991 CG8026 MED14 Klp31E Pk92B-RC Spc105R CG17544 Cip4 flfl CG13398 CG10731-RA capt Mtp put Nup44A CG4282 CG3862 Pfas Setx ptc Pgant1 Pis CG6665 gdl tsh
chk mrj CG7970 Hsp70Ba Rs1 kek1-RA Tango5 wcy CG43293 nsl1 CG14339 mRpL12 CG9674 CG32955 Cul4 eIF2Bgamma l(2)k09022 Prp31 CG11198-RA kug Nprl3 ire-1-RC CG6726 Spp CdGAPr
RpL28 ATPsynG Vha13 CG42382 Arfip Rack1 CheA56a LpR2 CG2907 mindy3 GCS2alpha Ptpmeg CG32679-RA CG11409 GCS1 Sin-RC SCAP cyc Dlic slv CG8272 lbk Pino scyl CG12253
Psa-RC rut pyd TfIIA-L CG12567-RE Wdr62 CG10395 CG3038 eEF1delta CG31759 muskelin r2d2 Dic1 Nrt Oatp30B-RC Adck5 CG3358 Naxe CG14656-RA CG12112 Cyp6a20 CG12713 aus CG34054-RA Cad87A
betaTub56D MFS15 nAChRbeta3 RpL6 drongo-RC Arf6 Pat1 CG13284 CtIP CG13369 Gp210 lectin-22C UK114 Pex6 fabp dia Crtc arr Hipk Eaf CG45218 Orc5 snRNP-U1-70K enok CG10283-RB
CG17691-RG eIF5B Brca2 vtd DCTN5-p25 ben Rab2 ND-20 CG14085 CG2186 Gp93 Hrb98DE Klp98A UQCR-Q CG14408 CG3589 Chchd3 CG13800-RA mtgo CG10413 fz RpS11 pnut Teh1 SRPK
CG32100 CG42512 Boh2 CG14635-RA CD98hc CG6282 Naa40 RpL10 CG7707 CG30392-RA heph eIF2beta MESR6 Spt6 Vm32E Apc shep 18w olf186-M CG7692 SamDC Ntf-2r CG1172 betaTub60D CG10962
Syx17 CG5276 wde Slc25A46a ena CG11398 MED9 l(3)82Fd-RN dod SpdS coro Vps11 brat CkIIalpha spi CG2875 Remo CG6664 Map60 woc Atet CG7920 CG13766 CG42340 ana1
CG7747 CG6001 Pngl tlk-RC Cep164 CG31220-RA CG31798 Df31 CG18343 RhoGAP15B spict eIF1 Skp2 Nuf2 tara CstF50 Sse CG14464 IntS2 Prx2 CG12104 CG8298 Rpn7 RhoGEF3 CG30015
Tcs5 Tap42 sol CG5290 Rel NijB Ahcy nero VhaPPA1-1 endos CG3165 baf CG17667-RB inv Fer1HCH-RB CG32625 CG42536-RA AGBE Zip99C CG4080 alpha-Est1 ND-18 sip2-RC Lar CG41623-RA
Rop Mtap CG8677 mRpL35 Pus7 Atg6 Trf2 Pde9 CG9257 FRG1 CG5134 B52 RpS16 Sxl ey CG6195 osp stai CG1440 Ero1L vg CG33494 Gs1 Larp4B itpl1
Fam92 CaMKII dock nkd CG46306 CG11352-RD Hap40 Rev1 CG6013 Polr1F mbo ct Adgf-A2 Sps2 Idh3b Megf8 CG8036 CG10543-RC Caf1-180 HERC2 CG9380 mdy Pfrx-RA Trpgamma trio-RA
e(r) Tob CG3902 Hrb87F Rho1 boca por Fim NHP2 l(2)not2 lute Usp16-45 Vsx2 ecd CG32767 Pglym78 CG8620 CG44838 Unr alphaTub84B CG32782-RC AnxB9 Tina-1 krimp RpS25
rtv by CG15744-RA MED1 CG32017 sicily CG11882 kibra Haspin Lrr47 lectin-28C kis CG15012 mad2 Nup58 EDTP Start1 cana CG8046 CG12765-RA twit CG5180 CG31635 Kcmf1 Sc2-RA
enok-RA MFS3 Mvd Tsp96F CG16903 imd dro6-RA skd plum Orcokinin CG3626 Eh PRAS40 CG4882 CG9932 blow Synd Taf5 Tollo RecQ5 RhoGAP15B-RB LanB1 Dif thoc6 CG10600
CtsL1 rdgBbeta CG2224 Pits Rok c(3)G Mgstl-RA CG10355 cic Mical dpr18 lilli siz CG12290 Mad Cyfip Sfp26Ad CG13185 CG12128 oaf Zfrp8 CG14324 Pect CG13220 Psn
nrv2 CG31126 kat80 CG33217 CG44422 CG45544 MTF-1 PGRP-LF Hen1 Det alpha-catenin-related-RA l(1)G0004 CG10898 CG4991 CG14995 CG16974-RA CysRS simj CG32301 Nxf3 Srp54k CG17090-RA Tmhs yuri mrva
Jheh1 CG11658 CG7900 Pdha itpl2 pan Dek CG43844 CG11030 Pof CG13560-RA Mio-RE Past1 CG46309 NAT1 beta-PheRS AP-1-2beta mim CG4860 BcDNA.LD22679 CG33791 CG9469 SMSr poe CG4074
CheB93b CG33558-RA timeout BicD Tep3 CG15107 Or9a Tsen2 tud brn su(Hw) CHMP2B CG6329 kst AlaRS-m jumu Ae2 CG42714 CG13531 trbd Mfe2 puml Pih1D1 CG11859-RA mRpS10
TM4SF CG4619 CG9609 hpo Tmx3 sima Ets97D CG32022 Sec20 Smyd5 cuff Uxt CG4440 PolQ His2Av Cipc Duba Cyp1 tei SCAR g GstT3 gus RpS30 Ufc1
koi CG8468 nuf CG5767 Adss T48 CG6310 CG17187 CG11779 CG42748 Set2 blow-RB CG34347 Idgf3 Trp1-RB sgll Vps13 Ravus beat-Ia Nrd1 CG33679-RA CG31224 CG30156 CG10283 Tak1
Vps20 CG10764 dco CG31120-RB ReepA Reck Meics CG32099 crq Ugt49B1 CG14762 Act42A CG5087 Gbeta13F CG15908 Spase25 CG13334 Poc1 Idh Syx16 PIP4K cher Mpcp2 robo-RB Uck
Csp l(3)82Fd-RG Hel89B CG33493 CG7744 sqh Pax Golgin97 ERp60 CG15120 Zw lama RpS28b GstS1 Eaf6 Vps26 mIF2 CG7536 NaCP60E Orc4 Rrp47 CG12279 eIF2Bepsilon ClpP Acsl-RA
cindr sud1 Piezo Kpc1 Wnt5 disco-r CG10353 CG15465 Vta1 CG14645 Srp19 qm CG44088 Mad1 Pfdn6 Sema1b CG15279 CG9599 Tpt Tnks pyx Eb1 Mekk1 CG31279-RB Pgk
SdhC Mkp3 klar LSm1 eIF5B-RB Rpp20 ND-ACP CG15814 Gale VhaSFD CG9391 mtSSB mRpS18C IP3K1-RA Gnptab CG11050 LanA sut1 Sdb PAN3 Rlb1 Nup98-96 Jra Alg-2 GYC
Rpn13 hiw wun whd rg Rpn1 ath RN-tre CG14196 Plzf CG42832 Alg3 thoc5 CG13631 Anp32a Ncc69 upSET Hacd2 CG10254 CG7785 P5cr-2 HmgZ mts Rpt4 CG6428
CG10274 CG1927 Tim23 ATPsynbeta mldr CG34054 Irp-1B CG1407 Galphai CG18659-RA mRpL1 RNaseZ Aps fry CG10353-RD nebu Ptp10D mld RyR CG33635-RA baz BORCS5 CG31637 E(bx) Slh
Gdh SMC1 Nf-YA Mul1 yrt Bre1 Cyt-c1 CG11076 path stc mRpL4 sowah zfh1 CG33017-RB Ehbp1 bnl Rad23 Atg18a Fer1HCH mus301 CG32626-RD eIF3d1 Ltn1 AdamTS-A Asator
velo Set1 Gbeta5 CG18659 ssp3 CG42536 Alp12 CG30099 Drsl6 Ubi-p63E CG1896 Su(var)3-7 CG9945 CG42245-RA Pez jog-RB Mks1 Fem-1 Dlg5 CG2993 SLC5A11 lbe CG10343 RpS23 EndoB
Spf45 Prp16 CG16812 TBPH gish GXIVsPLA2 mip120 caup vari CG46339 sktl CG4293 Ubr1 Rubicon RpL38 kraken Polr1E RhoGAP71E CG10445 CG17494-RB hyx BcDNA.GH03108 goe Mvl CG6040
Nf-YB Snp CG33465-RB CG8861 Sema2a mod(mdg4) CG17370-RC CG10466 AcCoAS Khc CG34288 Prx6005-RA CG13284-RB mip40 Kr-h1 CG13707 bsf Cenp-C CG31041-RA Jupiter RpS29 dally RhoGAP5A c12.2 NKAIN
Naa30A hyd thr Hip14 akirin Prestin Arpc4 nuf-RB Drep2 par-6 CG46311 dbo CG32473-RA prage CG30423 CG10565 HIP-R CG8765 Syp CG7706 lin DnaJ-1 CG13850 tsr ko
Sf3a2 Pka-C1 CG5776 CG17600 MAGE CG12986 CG31211 ssh Galk chif aos CG5273 Taf2 borr mRpL13 Gem3 CG33932 l(3)80Fj Atg9 scramb2 CG10431-RA CG7460 Spred CG41099 N
eIF3a Prip Wee1 Fbxo42 CG3894 Tbc1d22 CG9920 bol sordd1 CG18135-RC su(sable) dl CG5214 Ubi-p5E VhaM9.7-a phr6-4 ph-d-RB Spn28Db E(spl)mbeta-HLH CG18011 Ack cni Ras64B Sk2 CG8834
norpA S2P mbc-RA bcn92 Pvr-RF Nup154 hbs-RB CG10053 Rpe WRNexo CG8187 CG4101 e(y)3 mud prominin-like eIF3i CG31998-RA CG17841 dup RtGEF CG17746 CG3386 gpp CG13123 Sam-S
Marf1 Dhc36C HBS1 eEF1beta CG18065-RA tHMG2 ema Cypl eEF1gamma sty CG3548 pths RabGGTa ck mus81 CG42516 Sap130 Cerk CG7149 RpS5a Sf3b5 Gpdh1 Tgi ACC LysB
Drat CG9919 sea Rpt4-RA CSN7 l(3)82Fd-RJ Art4 opa RhoGAPp190 tamo CG13088 WASp CG9304 Prosbeta6 CG33792 His3.3B Prosbeta7 Rilpl Itgbn CG5707 syndapin CG34021 CG12025 LRP1 CG12391
Dis3 cib Polr2K CG9992 santa-maria-RA pcm Cdc6 pk CG3939 Rrp46 Pi4KIIalpha-RB CG12384 hoip mor Alg10 CG10177 Rab32 Tlk JhI-26 CG32306-RD jagn CG4291 LBR tub CG6443
dx EMC8-9 CG46303 Tsp86D CG7509 MED31 CG31619-RB Nup205 PH4alphaEFB CycB CG4678 Dp1 CG33170 S CG6701 Sfxn1-3 U3-55K CG13088-RA CG4496 PyK Clic Pdi alph trx Pcl
GstD3 fdl CG33465 CG14450 Rgl Rnf146 mthl9 Dlip1 Dyrk2 CG44774 Fas2 bonsai Cdk12 MED4 bbg da CG11426 TTLL4A ras Gbs-70E frj Gbeta76C Stlk atl Idh-RC
CG14664-RA cno Egfr 0670 CG34132 PMP34 ttk CG15717 CG31812-RB fas-RA Hus1-like CG32264-RB CG1271 Mat1 xit CG45085 Oseg5 U2A Mitf pie CG16718-RB ATPsynD Nuak ap Atg4a
stg ImpL2 ea Topors RapGAP1 beat-Ia-RA MED21 CG4611 CG14929-RA Daxx Ire1 CG32016-RC RpS14b Chchd2 eIF4B mnd Sap30 CG5149 IntS6 CG42238 CG10738-RA Cpsf160 Rpn9 Nop17l Cyt-b5-r
CG9344 Xpac RpL27A CG13339 CG17734 CG30065 CG13004 CG42268 DnaJ-60 CDase regucalcin-RD Ddx1 ssx blow-RA QIL1 CG6023 CG31763-RA TfIIFbeta CG11902 Tab2 Art3 Gli CG8675 CG5510 CG43190
Rhau her CG6833 Fas1 Irk3 CG8173 lds Snrk pnt alc TAF1B wgn CG8671 CG1998 RpL41 CG17337-RA CG10576 ball Gr63a Cals alph-RE RNASEK CG33635 ERR Atf6
CG34005-RA CycE mRpS33 CG42353 Uev1A Orct milt spri Ephrin Hers sda RpL13A CG31232 CG2906 CG17249 CG7220 Nop56 CG32812 pkaap Lpt CG31636-RA Grp170 CPT2 HP5 mats
CG34345 mTerf3 cue Nup75 pdgy Parg Gnpat eEF5 CG11779-RB Jasper gek fax sno Tango14 CG7275 Su(dx) vtd-RA sqz srl CG33256-RA tefu Gk2 CG32679 Sec71 RpS17
mIF3 slx1 RAF2 CG10581 gig CG44286 CG31705 CG7824 yem CG17928 koi-RA CG16833-RB CG7227 NK7.1 Caf1-180-RB CG1344 CG15739 cn Su(fu) ctrip CG31123 CG3735 Xpd CG6959 kz
CG30392 Nop60B CG15160 trio-RE Jon65Ai CG10249-RJ if Pdcd4 Smyd4-3 car mdcds_23070 CG34200 CG11444 CG4630 Tdrd3 sax-RB aPKC CG1943 CG33116 CG12128-RA Pgm1 CG4186 CG31809 dlp CG42391
CenG1A shn Atg1 CHKov1 pho CG9288 CG5068 CG5377 pall Neb-cGP CG42389-RG SNRPG CG6191 CG4565 ifc CG34316 RpL34b Grip84 ZAP3 CG10026 fs(1)N CG33155 Mau2 Nup37 Spec2
CG42455 CG5953 CG10602 Tbcb BcDNA.GH06193 sdt CG14995-RD fray bl-RB GLaz Gadd45 CG6005 Tpst Pi3K92E pns rgn CG43072-RA Atg8a Cul2 CG14764-RA Polr2E Pvr-RA CG42806-RB cwo JMJD7
CG32473-RB SRPK-RC sNPF CG7627 CG17636-RA CG31548 CG33679 Rfx vsg Nsf2 Hr78 Ant2 Abp1 ABCD Fatp1 Atox1 Bsg svr ND-15 RpS27 Mcr hay CG33080 Sesn lwr
CG5880 CG7272 CG17754-RA CycY CG10512-RA CG15715 Serinc CG12567 Papss-RD woc-RB gol CG2059 CG32043-RC Fdx2 Dbct CG32473 CG11052 CG7458 CG7728 CG3419 Pex3 Spt7 Ccz1 Aprt nolo
Arpc5 CG11151 CG32069 SNF4Agamma CG31810 fsd CG12560 E(spl)m3-HLH alpha-Man-IIb CG6425 Eb1-RF CG30122 CG13896 LeuRS-m Sema1a Svil Acbp1 CG1907 Mbs-RA CG13689 sip2-RD CG10376 CG34290 CG5455 Txl
CG15460-RC Dscam1 CG5447 TfIIS CG10433 VhaAC45 CG3726 CG10438 oc CG3164 Gclc Vha26 Nemp prel Rfx-RA Ufl1 CG14235-RA CG9436 alpha-Cat l(3)82Fd-RB CG17721 Cip4-RB Hpr1 Arv1 Dab
CG1572 CG8020 alpha-Catr CG17681-RA Zip102B CG16972 ATPsynC trbl RhoU CG17338 Spn88Eb Usp32 l(2)05714-RB Stip1 Myo61F nxf4 Paf-AHalpha Mnt jub Nt5c modSP Obp99b Trp1 puf Flad1
CG11367 toc Vha16-1 cutlet scramb1 CG33791-RB fra Chd3 CG10338 Pldn FoxK Usp2 RtcB Usp47 Agpat4 htk YL-1 CG5913 Pka-C3 CG14664 mbc Bet3 Als2 CG2790 Atac3
l(1)10Bb CG10866 RpL22 CG11714 Fgop2 ND-MWFE Ing3 CG33228 Sik3 Ugt302C1 CG10738 Fancd2 Fhos Snx17 Actn3 CG34339-RB CG15082 bug alphaSnap spin Ac76E CG13868 mtd jvl Rab8
LPCAT CG4949 mRpL2 Tasp1 cdi-RA Tmf drk CG12288 sxc RpS20 beta-Man CG3702 CG7857 CG17691-RE scf CG11999 dgt1 CG12909 eRF3 vimar Targ3 CG33111 CalpB Ets96B usp
CG12772-RA inc RpL23A CG11756 mfas Frl wol E(Pc) vas fbp mod RpL8 CG12851 CG13982 nrv1 MED20 CG4042 CG32573-RA osi HDAC6 CG3226 Rcd2 CG4596 CG11638 Atxn7
ORF1 subdued TfIIA-S RabGGTb Tm1 CG11586 Cubn2 GlnRS CG9205 CG10232 cpo schlank a U2af38 CG17271 CG17186 CG18170 dmGlut CG14971 mthl3 mld-RA l(3)82Fd-RM ND-PDSW wls Iswi
Msh6 Sras CG16751 swa CG9008 Nmnat sax-RA CG12338-RA eEF1alpha1 MYPT-75D RecQ4 wcd msn hppy Pbp49 Pex11c CG3625 PlexA CG14253 CG14968 CG6567 Vrp1 superdeath Hydr2 CycC
kermit CG42813-RA mdlc Baldspot Syx18 GstE12 PIG-T tex AP-1gamma ND-MLRQ RpS15 CG15609-RE CG11807 CG34159 CG4238 CG8010 bbx CG11655 Lrrk CG8176 CG8031 pins tay Uros1 CG32573
CG14450-RA CycH-RA CG14074 Tpc1 Aldh Trf4-1 Mocs1 bark CG11790 Lac CheB93a smid rho-6-RB Sox14 Sarm bdg CG1371 PQBP1 ClC-b AdipoR CG14073 Abcd3 CG12237 Rif1 CG11180-RA
CG7849 Fcp3C Tsp26A luna mRpS5 ATP7 htt CG6479 Mat89Ba LRR CG17838-RE spz Kif3C CG4741 HIP CG32264-RF shv CG14903 Usp39 CG42542 Pif1 Mitofilin CG33977-RA Dip-B CG10561
MCU Pdss2 CG14764 CG42286-RA Lrch CG43322 cv-2 cact CG8366 IleRS-m wda CG14005 blot Dek-RC Sumo CG9003 Sc2 Asx tna CG3407 ebd1 raw Vps33B udd InR
CG14326 ci beta-Spec Cpr Prx4 CG15530 AlkB Khc-73 RPA2 Fer2LCH CG3009 CG12935 RpL27 BCL7-like CG42535 CG32147 ScsbetaG HtrA2 CG13806 Droj2 PQBP-1-RA Gyc76C Coprox chb AIMP2
Hsp68 Vha36-1 CG11590 Dredd CG14411 CG14478 tow RpL30 lqfR l(2)05714 hrm AP-2sigma CG10347 L2HGDH l(2)k09913 GatA Hsc70-4 eas nod Vps2 CG6333 Rrp42 Etf-QO CG10516 CG4592
CG31793 pum MP1 Grasp65 Nnf1a AIMP1 spoon Cep135 Myb Ice1 Svip CG42327 Fkbp59 Cam CG6766 BOD1 CG8314 MED19 CG7120 vnc CG4970 MFS10 ics Dhc64C Maf1
Gip Np UQCR-C1 Fsn Kank AlstR-RB mRpL50 Sans Slip1 Msp300 CG32316 rgr-RA RpL7A Adar Pepck pcx CG12617-RA OdsH kek4 CG18135-RA UQCR-11 RpS10a CG10863 CG4911 CG34310
CG32039-RA CstF64 CG13623 Dp Nup43 CG2003 Rpt6 Iru ova Snoo did dtn Shrm axo aralar1 ph-d CG3793 AOX1 plexA-RB Pex1 OXA1L p38b Cdc14 Polr3E Boot
vari-RB CG6094 Brr2 Cks30A THADA Ip6k CG12107 l(3)76BDm Mrp4 tau CG3294 dbe CG9216 CG11138-RC abitram fal CG15445 E23 CG42321-RH Cp110-RC Nufip sdt-RB Rnf11 HnRNP-K squ
CDK2AP1 Sap-r CG1074 apolpp CG10959 msl-2 UQCR-C2 BEAF-32-RA CG15237 CG15912 CG11563 RFeSP Zip89B px-RC DMAP1 Top2 NaPi-III Pyroxd1 Graf Gef26-RC peng Top1 Zn72D ear CG17838-RF
mars CG8839 CG31038-RC Exo84 Rsph1 CG42238-RA Snx3 Itpr CG31710 CG3223 Rca1 ATP6AP2 CG4733 msi Hacd1 CG32700 hbs CG34015 PhKgamma CG17636 CG6465 RpS28a Pcf11-RA CCT5 SelR
mEFTs Bcat CG32767-RB Lztr1 Prp4k CG2604 CG1532 roq PSMG1 CG3040 Pez-RA CG9171 Pex13 cg CG4278 CG32301-RC CG33062 CG9175 Pss CG3847 CG14292-RA CG1607 CG1648 Adk3 Dpck
Bacc CalpA prod CG2159 CG45086 mei-W68 CG12121 ATPsynF CycH Roc1a CG15390 clu CG32638 CG31064-RE sax Cyt-c-p fra-RA exo84-RA CG31689 bur-RA Pi3K68D RalGPS CG14292 cmet RpL9
CG13560 Nmdmc Scsalpha1 bbg-RC Chro DnaJ-H-RB CG18135-RD CG17490 TMS1-RA Xrp1 Cyp6a16 CG14860 pxb CG8034 CG13917 alphaTub84D Arl4 Cand1 CG17691-RA CG6006 Src42A COX4 CG10543 noi Aldh-RA
EcR Polr3K anchor Cyp6a9 PGRP-LD CG3036 Set8 CG1142 Nf-YC CG14135 Map205 CG33691-RB mms4 pgant10 Mst36Fa-RA Rat1 CG31789 Taldo CG42663-RB c12.1 Hacl Srp9 Setd3 csw Mmp1-RC
CG12081 Btk CG1103 miple2 cpa Zyx CG10462 Thor Trissin CG15435 CG14186 Tis11 dve Tailor CG4627 eff Crk CG9300 Trpm FeCH Pdk1 IleRS m-cup DIP1-RB mbl
CG42819 Ada3 PolD1 CG12863-RA r-l CG14322 grnd qkr54B mRpL22 CG32264-RE mmy obe CG14696-RA E2f1 CtsK1 Vps16A CycD Pabp2 G9a ocm CG32521-RA MICU1 CG8281 CG7546 CG13366-RB
CG34021-RA Pak3 ewg CG11168-RA CG6961 Hmgcr CG13365 TRAM Arf4 Mondo Adsl CG11788 Cdc42 Dmtn Zfrp8-RA Pop4 CG2017 CG31279 srp tzn CG8788 Cul1 Mmp1-RD CG13087-RA CG14696
Uba1 stac Usp7 CG4069 insc form3 Nipped-A CG31626 bur CG6511 Vsx1 CG12159 Trc8 CG3662 GLS tweek CG14635 app Dpit47 eIF3f1 Lamp1 put-RA Abl CG42245 mRpL55
psidin ZnT63C CG1227 E3 nmo PolD3 CG7881 Hmt4-20 RhoGAP1A l(2)k14505 His3.3A rho-6 CG14795 nAcRbeta-21C-RB CG4820 rols mam ps-RK CG33138-RA CG5355 CG17834 CG34133 Prosalpha4 CG14285 CG18081
PIG-Wb CG7879 PDZ-GEF Evi5 drn eag CG5004 Pep Fen1 CG12010 Spn55B Exn CG11360 Lpin Psf1 Vha44 RpL23 mfas-RK CG6891 mRpL53 CG33232-RA Pex19 pAbp Acadvl crim
CG11963-RB Spt-I Snoo-RD Echs1 wdb CG13630 Dgp-1 Hml ND-39 BORCS7 PAPLA1 drongo SsRbeta CG42709 CG1847 CG4789 Sirt1 CG30091 bbc nemy CG11699 PolrMT dbeta3GnT Ars2 mys
CG30389 CG3609 IM18 CG5989 sp3 side-II BcDNA.GH07466 CG32091 CG1416 CG8043 BckdhB galectin CG4806 esc heca CG10137 ZC3H3 dmt GEFmeso drongo-RE CG32278 tko rdgB CG1983 FER
CG45263 EMC10 Cyp4e2 tant MED30 vir CG32061 CG7739 CG45092 kcc stwl sinu CG34033 l(3)82Fd-RQ Oatp30B cad CG30096 sun CG34396 Ipp CG33272 sgg MtnA alt CG6126
Pvr Prp18 CG17359 Mtpalpha alpha-Est10 Swip-1 CG14965 CG16717 Psi CG42568 Arc42 His4:CG31611 dnc edl Not1-RE eIF2B-gamma-RA bam Gdap2 CG18476 Fkbp39 CLIP-190 mkg-p bmm Pvf2 mus312
RpL26 Rsbp15 AMPdeam D19B Arp1 Alh-RI CG13970-RA rictor Tfb1 Eogt Dhpr Arp2 Trxr1 Gen SRPK-RB Unc-76 mnb Pka-R2 HipHop stau CG14435 Pi4KIIalpha ubl Hyccin Pex14
Polr3H CG1677 CG7991 RpS12 fas Diap2 Sur-8 Alhambra sr mRpL52 tai Rala CG8389 Sara Polr2I wnd CG8155 rdgA MED26 CG17364 Pex16 Fim-RC Lnk park Myt1
CG32425 crp Not1 emc grn Eps-15 HisRS Plp CG9416 Unc-115a Shawn RpS3 BG642312 CtsL4 TppII Oda crol Ccdc85 Cdc7 CG10383 CG31886 CG13484 pasi2 Ranbp16 CG31759-RC
Mst36Fa Klp10A Lasp CG14446-RA Naglu ND-B18 CG32221 RpLP2 GramD1B step CASK CG15120-RA Fkbp14 Adf1 Su(P) CG11436 Ect3 Sac1 Pp2B-14D ND-B17.2 fng Dis3-RA Git CG2211 Vps20-RA
nudC CG34005-RB mfas-RJ CG13339-RA IP3K1 CG6994 CrebA Toll-7 omd Mgat2 neur tai-RA CG3104 CG44247 CG3918 mRpL2-RA CG9328 CG5339 Ski6 Su(z)2 CG11180 Hydr1 Cnx99A CG6574 CG13005
PIG-S CG33515-RA CG8927 d4 Kul Ugt316A1 sub RpS4 PMCA Ocrl SLIRP1 Calr CG12091 mthl14 mfas-RO CG31141 CG1575 Spase12 gudu RpL3 COX7AL2 ari-1 mRpL15 CG31493 CG33493-RA
sesB lola COX7B TBC1D5 CG43737 RpL5 ens-RA Bet5 SCCRO3 Sep4-RG CG12288-RA cos CG32066 PIG-Z caps CG13667 CG5727 cyp33 CG32318 Ankle2 Fitm l(1)G0320 CG31626-RB chn Usf-RB
REG Coq10 DCTN3-p24 PIG-L Nrx-1 PP2C Agpat1 CG12617 CG12325 Plod CG17735-RB tun bun DAAM CG11983 CG8837 CG11870-RC Pgant4 CG31063 snRNP-U1-C inaE CG10431 drosha CG34308 RIOK2
CG34359-RC ORMDL Dyb-RC l(3)psg2 cN-IIIB x16 CG34005 grp Paics BEAF-32 CG17660 aop EMC5 corto rin pbl crc pico bves fs(1)h betaCOP CG9752 Akap200 Srg3 spag
dj-1beta fand TTLL12 Psa-RA CG32717-RA CG31287-RA Ziz Tig CG14985-RB Hil MEP-1 Adck1 CG13004-RA CG7011 abs Sec22 Tango11 l(3)72Dn Cp110 CG6602 Gga CG2865 CG13771 ps Archease
plx Kdm3 ND-B17 mthl1 cg-RF Ank Tes gukh CG15747 r robo1 l(3)73Ah ITP CG33228-RA Sbds wuho dind Prestin-RA Fit1 CG30016 CG1092 Bdbt SCAR-RA CG32536 jim
Stoml2 CG18528 Secp43 CG15784 Men-b Nup93-1 CG11872-RA CG14764-RB lncRNA:CR32368 Sem1 Cndp2 Sgt RhoL waw Galphaq CG18870 mRpL11 EMC7 CG13501 lmgA dikar c11.1 gs trio fu
MFS16 Yif1 par-1 bcd asf1 Dg blot-RB CG15365 CG4612 Not3 CG3651 Nost Dph2 CG2924 CG14130 CG5787 shps CG14647 SppL HisCl1 CG42324 hts CG15098 CG42663 Men
ND-30 CtBP Tsp42Ee dmrt93B CG7044 CG43954 CG14985 Axn Scox Syx1A ND-13B Polr2A AQP Impbeta11 Atg3 SmE CG14182 Mccc1 Sox102F Drak slgA Taf12 Cdk9 CG8132 gw
Nct l(2)dtl CG15482 twz CG8520 B4 CG42740-RA ND-B8 DIP-epsilon CG4927 Phf7 CG34250
